Transcription factor: BCL6 (BCL6 transcription repressor)
Species: Homo sapiens
Database: ChEA3 tissue library, cervix
Content: genes co-expressed with the factor in samples of this tissue

Co-expressed genes (300):
BTN3A1, CPT1B, FBLN2, CRELD1, AC090945.1, RP4-800G7.2, HOXD10, GPIHBP1, UNC5CL, MATCAP1, COQ8A, TLE6, CTSA, STRCP1, DUSP8P1, MSH5-SAPCD1, CLSTN3, HOXD9, POMGNT1, NPY4R2, FBXO41, SLC43A3, PHF21A, PI4KAP1, AC009299.4,
ST6GAL1, VAMP1, SEMA6C, AGAP14P, PRICKLE4, FAM229A, SLC2A3, ECEL1, SYPL2, EVL, STIMATE-MUSTN1, MC2R, PLCXD1, TAS2R5, FAM167B, CSAD, PRRT1, FKBP10, CDK18, TTLL3, BSDC1, ZNF692, APLP2, CKMT1B, TNNI3,
ACSF2, SHOX2, PAICSP6, EPB41L3, SLC6A16, NES, RHBDF2, ATP7B, HLA-A, RASD2, RPS27P25, CDK5RAP3, UNC5B, NBPF8, LENG8, OR10D4P, CTSZ, RP5-875O13.7, NSUN5P2, NPY4R, LGALS3BP, LAMB2, ANKZF1, HSF4, PNPLA7,
ICAM1, TUBGCP6, NLGN2, PI4KAP2, ASIC3, RAB17, ADORA1, RP11-562I5.1, HOXB6, RBM6, RP11-430K21.2, FAAH, LPCAT3, RGL3, AOC3, OR4F21, CKMT1A, AGER, RNF149, CD70, ACTL8, NFRKB, HYAL1, P4HB, GALNS,
TBC1D3D, EGFL8, ADCY6, GOLGA6L9, VARS2, STAG3L1, MTCO1P12, AMIGO1, BTN2A1, ENGASE, MSTO2P, DEGS1, CBX7, SLC5A6, PTH1R, IGIP, SEC31B, OAF, GSTT2B, DDR1, ULK3, HOXB5, TAS2R6P, VN1R51P, PLIN1,
SCN1A, OR4F2P, ATP2A1, IP6K2, RP11-526D8.7, CAMK2G, DNAJC22, NFE2L3P1, WBP1LP8, RBM33, GNPTG, GGA1, DRC4, POFUT4, CTAGE3P, MSL3, ZNF589, POFUT2, RP11-350E12.4, CDK10, TMT1A, TNFSF9, LTBP3, CHAD, MAPK11,
SPG7, HCN3, LRRN2, ZNF831, PARP3, ACADVL, BCRP6, HOXC4, IGLVIVOR22-1, BRD8, TBC1D3, SLC25A28, AC024937.6, SLC37A3, TMEM94, GSTK1, TSSK3, MSANTD2, FOXL2NB, AC007386.3, ZFYVE28, FHIP2B, CCDC191, C4BPB, ANKRD23,
MUM1, RP13-104F24.3, FAM193B, EPO, MAN2A2, DCST2, MTMR9LP, DLG4, GSDMB, PDIA6, IQSEC1, RNF112, HYAL2, CLK2, MLLT6, PPT2-EGFL8, GALNT6, PSEN2, SYNGAP1, RP11-568G20.2, CUL7, HLA-C, NAT9, SLC25A27, C2CD2L,
MAN2B1, MST1L, GGA3, BTN3A3, EPOR, IFT27, GABBR1, PON2, ZNF738, MAMDC2, GTF2IP1, TTC13, C2CD2, LTBR, CCDC40, TTC17, SYNGR2, LTK, AC006978.6, AKAP17A, RP11-304F15.5, FBXO44, USP32P3, IFITM1, RBM44,
UCN, RASSF1, TCF25, MOGS, GALT, CA11, SLC1A3, TBC1D3L, MST1P2, FCHSD1, MTCO3P22, NISCH, CDH10, NPIPB11, ITGB5, RBP5, AC023491.2, SPATA13, SH3GL1P3, RP4-740C4.5, GTF2IP20, MTATP6P1, ZDHHC23, EEF1DP5, PAPSS2,
LUC7L3, DNHD1, PRDM1, BTG2, CD19, ARPC4-TTLL3, LMBR1L, PDP2, SEC61A2, PAQR6, MST1R, PRDM15, ATG4B, NR1H3, KRTAP5-1, BAHCC1, GAA, DDX51, TENT5C, PAICSP5, SEMA3B, STT3A, NAT16, GUCA1B, ATP6V0A1,
ABC7-42404400C24.1, PAN2, DPAGT1, ESPN, NXPH4, TTLL6, C1QTNF6, C1RL, GNS, CHRND, BTN2A2, PIF1, SLC6A6, TMEM63B, PPOX, TSEN54, PLXNB2, CCER2, SLC25A37, MCOLN1, AC000095.9, HGS, URAHP, AC004383.3, TMEM91
